Relations of Homo sapiens NPIPA7 in curated interaction databases, through Pathway Commons

NPIPA7 interacts with HMBOX1 (IntAct) [PMID 25416956]; TRAF4 (IntAct) [PMID 25416956].